# ZNF594 (zinc finger protein 594)

Organism: Homo sapiens
Source: ChEA3 tissue library, hematopoietic
Content: genes co-expressed with the factor in samples of this tissue

Co-expressed genes (300):
NPFFR1, DFFB, MOGAT3, TMEM130, RP11-492D6.3, FFAR4, ZNF490, TCF23, GPLD1, PDE4C, XKR4, HAP1, CCDC27, ZNF843, AC016712.1, CA14, MYH7B, DRAXIN, SLC16A10, GGT6, MAS1, ONECUT3, PIGR, ARHGEF4, DNAL1,
CEP126, TMPRSS11BNL, ADAM29, CEACAM19, PROM2, KIR3DX1, SYNPO2L, WTIP, NEK5, MOBP, CA6, SLC30A2, SSTR2, BMPR1A, SLC28A2, CPT1C, SLC7A14, ZSCAN4, AC073065.3, HAMP, ANKRD62, CHDH, ALDH1L1, CIART, AC012454.4,
CELA2A, CTD-2206N4.4, STRA6, PLA2G4C, PGBD5, CHST6, NANOG, CTD-2192J16.15, FER1L4, GLB1L3, ZNF774, SHH, RNF222, RP11-318C24.1, RP1-296G17.3, AC008132.13, PRELP, PRELID3A, CA5A, GRHL1, GTF2IRD1, CLCN2, MPPED2, FLJ42102, ZNF684,
KSR2, RP11-597G23.1, AARD, SLC25A34, PLPP2, FRG2, UGT1A1, PRR19, AIRE, LHFPL5, MIR9-1HG, LUZP2, TTC16, EML1, MOCS3, RPL21P119, RP11-355O1.7, CHRNB4, AC002429.5, RP11-231P20.2, ADGRF1, ESR2, RP4-630C24.1, DACT3, MAST1,
SLC29A4, OR5BC1P, ESYT3, C2orf92, P2RX5-TAX1BP3, RGS9, LGI1, CYP1A2, ZNF382, ATP6V0D2, USHBP1, RPL7P23, PAK3, RPL17P46, PRR27, CYP17A1, SLC19A4P, TRMT10B, AC110926.4, YWHAQP5, RPL21P75, SAMD5, ZDHHC8BP, IPO5P1, RPL7P44,
SLC22A9, RP1-34L19.1, LRRC36, TYRO3, HERC2P8, ABCB5, HERC2P5, TSPAN10, ZNF969P, RPL7P47, PROSER3, TERB1, SVOP, PCDHB1, ACOXL, RP11-473P24.2, RPS3AP5, PRKN, PRSS27, POPDC1, SCIN, ACER1, ZIM3, SULT2A1, RP11-15G8.1,
FFAR2, TACC2, LRRC74BNL, ACTR3BP5, MAPT, RFTN2, GALR1, DOCK8-AS1, ABCA8, RSPH10B, AL354828.1, KLC3, KCTD19, INSYN1, RNF207, INGX, SMIM31, WDR17, DET1, RP11-69L16.5, ACOT11, NMRK2, SLC51A, CHMP4C, KCNK3,
RP1-202I21.3, RND1, RP11-564H18.1, RPS3AP26, VENTXP4, AKR1D1, RPL21P122, CMB9-14B22.1, DUX4L12, AC010154.2, RP11-507A3.1, CYP3A137P, AC087499.8, AC005042.1, AC006499.9, AC007322.5, AC008622.1, AC008641.1, AC011380.1, AC012363.1, AC016734.1, AC018902.1, AC022210.1, AC026449.1, AC055866.1,
AC069499.1, AC073130.2, AC091304.1, AC098784.1, AC104581.1, AC105009.1, AC126407.1, AL049872.1, AL138751.1, AL158839.1, AL356135.1, AP001888.1, CR759815.1, CR847794.1, CT476828.15, CT476828.7, CT476828.8, CTD-2031P19.4, GU182354.5, GU182358.3, HCG19P, IGHD1-1, IGHD1-14, IGHD1-20, IGHD1-26,
IGHD1-7, IGHD1OR15-1A, IGHD1OR15-1B, IGHD2-21, IGHD4-11, IGHD4-17, IGHD4-23, IGHD4-4, IGHD4OR15-4A, IGHD4OR15-4B, IGHD5-12, IGHD5-18, IGHD5-24, IGHD5-5, IGHD5OR15-5A, IGHD5OR15-5B, IGHD6-13, IGHD6-19, IGHD6-25, IGHD6-6, IGHD7-27, IGHV1OR16-2, IGHVIII-22-2, KRT18P53, NMTRS-TGA3-1,
RP1-66C13.2, RP11-145M9.2, RP11-157B13.10, RP11-23E10.5, RP11-324E6.8, RP11-395E19.5, RP11-432M8.4, RP11-435I10.6, RP11-467N20.8, RP11-552E4.4, RP6-166C19.17, RP6-166C19.18, RP6-166C19.20, RP6-166C19.23, RPL41P5, TRBD1, TRDD1, TRDD2, TRDD3, TSPY16P, USP9YP22, USP9YP24, WI2-1043J20.1, RP11-627K11.5, FXYD6P3,
GS1-388B5.8, RP11-529J17.5, TSPY21P, TSPY18P, TSPY19P, RP11-17E15.1, AC087651.1, IGHVII-62-1, RP11-483E23.12, RP11-536P16.11, CH17-184J24.5, AC063956.1, AC063956.2, CTD-2057D4.2, TRAPPC2P9, CT47A6, RP11-105L10.1, RP1-37N7.7, RP13-177J6.1, RP13-177J6.2, INO80C, KRTAP9-11P, RP5-1193P9.2, ELOCP13, RP11-42I10.3
